Disease: Urologic Neoplasms
Species: Homo sapiens
Database: DisGeNET, all sources
UMLS: C0042076
Class: Neoplastic Process

Score 0.3 or more (8):
- VEGFA (vascular endothelial growth factor A)
- ATR (ATR checkpoint kinase)
- CCND1 (cyclin D1)
- FHIT (fragile histidine triad diadenosine triphosphatase)
- OGG1 (8-oxoguanine DNA glycosylase)
- SULT1A1 (sulfotransferase family 1A member 1)
- TP53 (tumor protein p53)
- WWOX (WW domain containing oxidoreductase)

Score 0.1 to 0.3 (14):
BMPR1A, MSH6, KRAS, EPCAM, MLH1, MSH2, PIK3CA, PMS1, PMS2, RPS20, TGFBR2, FAN1, MLH3, SEMA4A

Score below 0.1, mostly text-mined (6):
- EFEMP1 (EGF-like fibulin extracellular matrix protein 1)
- SMARCB1 (SWI/SNF related BAF chromatin remodeling complex subunit B1)
- XRCC1 (X-ray repair cross complementing 1)
- REG4 (regenerating family member 4)
- LINC01194 (long independently transcribed non-coding RNA 1194)
- MIR146A (microRNA 146a)
